negative regulation of organ growth
Xenopus tropicalis, Gene Ontology annotations

Any process that stops, prevents, or reduces the frequency, rate or extent of growth of an organ of an organism.

Identifier: GO:0046621
Parent terms: is a regulation of organ growth; is a negative regulation of developmental growth; is a negative regulation of multicellular organismal process
Regulates: negatively regulates organ growth
Aspect: biological process
Evidence codes: IBA biological aspect of ancestor

Genes annotated directly (1):
- wwc3 (WWC family member 3): involved in, IBA
